Organism: Homo sapiens
Source: Human Phenotype Ontology gene annotations

Genes with this phenotype in their diseases (8):
- JPH3 (junctophilin 3): Huntington disease-like 2 (ORPHA:98934, occasional)
- COASY (Coenzyme A synthase): COASY protein-associated neurodegeneration (ORPHA:397725, very frequent)
- PDE10A (phosphodiesterase 10A): Childhood-onset benign chorea with striatal involvement (ORPHA:494541, frequent); striatal degeneration, autosomal dominant 2 (OMIM:616922)
- POLR3A (RNA polymerase III subunit A): Wiedemann-Rautenstrauch syndrome (ORPHA:3455, occasional)
- AIFM1 (apoptosis inducing factor mitochondria associated 1): Severe X-linked mitochondrial encephalomyopathy (ORPHA:238329, very frequent)
- NDE1 (nudE neurodevelopment protein 1): Hydranencephaly (ORPHA:2177, very frequent)
- PNPT1 (polyribonucleotide nucleotidyltransferase 1): Combined oxidative phosphorylation defect type 13 (ORPHA:319514, frequent)
- CP (ceruloplasmin): Aceruloplasminemia (ORPHA:48818, occasional)

Further genes annotated to more specific terms (36):
RANBP2, LONP1, TREX1, SERAC1, RNASEH2B, OPHN1, HTT, NUP62, TREM2, RNASEH2C, ATP13A2, FOXP2, RNASEH2A, DCX, LSM11, NEK1, PDE8B, TIMM8A, TUBB3, TYROBP, BSCL2, MT-ATP6, SAMHD1, TUBB2B, ASNS,
GCDH, NUP54, VPS13A, FTL, MECR, NDUFAF5, ATXN3, IFIH1, ADAR, SLC2A3, RNU7-1

Phenotype: Abnormal corpus striatum morphology
Abnormality of the striatum, which is the largest nucleus of the basal ganglia, comprising the caudate, putamen and ventral striatum, including the nucleus accumbens.
Identifier: HP:0010994
Synonyms: Abnormality of the neostriatum; Abnormality of the striate nucleus; Abnormality of the striatum
Parent terms: is a Abnormal basal ganglia morphology
Child terms with annotated genes: Abnormal caudate nucleus morphology (25); Striatal T2 hyperintensity (2); Abnormal putamen morphology (6); Degeneration of the striatum (14)
